Compound: SQ 22536
Species: Homo sapiens
Database: DSigDB
Evidence: ChEMBL activity

Targets (1):
- CBX1 (chromobox 1): Potency 6.0 nM
